Phenotype: resistance to chemicals: increased (imipramine)
Species: Saccharomyces cerevisiae S288C
Database: Saccharomyces Genome Database phenotype annotations
Parent terms: is a resistance to chemicals: increased

Genes whose perturbation gives this phenotype (9):
- AFT1 (DNA-binding transcription factor AFT1): null, classical genetics, increased tolerance to treatment with imipramine at 390 μM, the MIC99 in liquid media; generally dis PMID:28087837
- FPR4 (peptidylprolyl isomerase FPR4): null, classical genetics, increased tolerance to treatment with imipramine at 390 μM, the MIC99 in liquid media PMID:28087837
- HOS2 (histone deacetylase HOS2): null, classical genetics, increased tolerance to treatment with imipramine at 390 μM, the MIC99 in liquid media PMID:28087837
- MSA1 (Msa1p): null, classical genetics, increased tolerance to treatment with imipramine at 390 μM, the MIC99 in liquid media PMID:28087837
- PGD1 (Pgd1p): null, classical genetics, increased tolerance to treatment with imipramine at 390 μM, the MIC99 in liquid media PMID:28087837
- PUT3 (Put3p): null, classical genetics, increased tolerance to treatment with imipramine at 390 μM, the MIC99 in liquid media PMID:28087837
- RGT1 (Rgt1p): null, classical genetics, increased tolerance to treatment with imipramine at 390 μM, the MIC99 in liquid media PMID:28087837
- RPD3 (histone deacetylase RPD3): null, classical genetics, increased tolerance to treatment with imipramine at 390 μM, the MIC99 in liquid media PMID:28087837
- SSN8 (cyclin-dependent protein serine/threonine kinase regulator SSN8): null, classical genetics, increased tolerance to treatment with imipramine at 390 μM, the MIC99 in liquid media; generally dis PMID:28087837
